Organism: Mus musculus
Source: Gene Ontology annotations
Aspect: molecular function
Evidence codes: EXP inferred from experiment

Complexes and other annotated entities (1):
- c-Myb-C/EBPbeta complex: enables, EXP PMID:11792321

Further genes annotated to more specific terms (1):
- Cebpg (CCAAT/enhancer binding protein gamma)

GO term: sequence-specific DNA binding, bending
The activity of binding selectively and non-covalently to DNA in a sequence-specific manner and distorting the original structure of DNA, typically a straight helix, into a bend, or increasing the bend if the original structure was intrinsically bent due to its sequence.
Identifier: GO:0044374
Synonyms: DNA bending involving sequence-specific DNA binding
Parent terms: is a DNA binding, bending; is a sequence-specific double-stranded DNA binding
Child terms with annotated genes: RNA polymerase II cis-regulatory region sequence-specific DNA binding, bending (1)
